cuticular plate
Canis lupus familiaris, Gene Ontology annotations

A dense network of actin filaments found beneath the apical cell surface of hair cells, and into which stereocilia are inserted.

Identifier: GO:0032437
Parent terms: is a cellular anatomical structure; part of cortical actin cytoskeleton
Aspect: cellular component
Evidence codes: IBA biological aspect of ancestor; IEA electronic annotation

Genes annotated directly (5):
- SPTA1 (spectrin alpha, erythrocytic 1): located in, IEA
- FCHSD1 (FCH and double SH3 domains 1): colocalizes with, IEA
- SNX9 (sorting nexin 9): colocalizes with, IEA
- TMC2 (transmembrane channel like 2): located in, IEA
- KNCN (kinocilin): is active in, IBA | located in, IEA
